Organism: Homo sapiens
Source: Harmonizome dataset GO Biological Process Annotations 2015
Set type: biological process

Genes (446):
SYT11, IL1RN, VAMP3, PAK1, CHI3L1, SLC32A1, PECAM1, ACTN1, NTRK2, UNC13D, F13A1, GNPTAB, GRM4, MMRN1, RAB11FIP1, SRCIN1, SNAP23, ARFGEF1, CCR7, RAB3C, RAB3A, GRM2, BRSK1, FGF10, ILDR2,
SCRN2, A2M, CAP1, ERP29, SYK, CACNA1A, SYT5, VEGFA, RNF19B, GAL, EXOC3L4, NOTCH1, LAT2, CRHBP, COPS5, LMF1, SELP, FAM3B, FLNA, RAB8A, TACR2, NEUROD1, TSPOAP1, ACTN4, SERPINA1,
TMEM79, CACNA1B, PNP, SMAD2, PCSK6, CCL5, LY6E, WASHC1, CPLX3, STXBP1, PCSK4, SPESP1, TRIM72, TRPV4, BLOC1S3, SYT14, CPLANE2, SLC18A3, FKBP1B, EXOC2, RIMS3, CACNA1C, PDIA4, LEP, GAD2,
CD40LG, PI4K2A, KIT, ANXA1, MYO6, SNAP25, VAMP2, ITGA2B, UBE2Q1, SCG2, VEGFB, SCRN3, FCER1G, EXOC3L1, TMF1, PDZD11, PLA2G3, GCGR, NRXN1, SNPH, FURIN, RAB3B, IGF1, CFL1, VAMP5,
VEGFC, EXOC5, CHGA, TF, PPBP, CADPS, VTCN1, PLEK, SCAMP5, SYN3, TIMP1, ARFGEF2, PPIA, TYRO3, CFD, RAB27B, BTN3A2, EGF, HNF1B, CPLX4, SYTL2, CCL3, F5, ABCC4, GHRHR,
LEFTY2, FGB, SLC38A2, SYTL5, AKAP3, SNAPIN, ACTN2, P2RX1, SOD1, SYT10, ABCA12, PDX1, CAMK2G, RAB1A, GHRH, NECAB3, APBA1, EIF2AK3, VMP1, MS4A2, UNC13A, C2CD4B, STXBP5, ROPN1B, EDN1,
HSPA5, TLN1, PIP5K1C, RAB11B, SYTL3, WDR1, RAB26, CARTPT, PPFIA4, ANK1, ITGB3, HRG, SYT12, ARHGAP44, RAB3D, FFAR1, DOC2A, TNP2, CXCL10, APP, TRIM36, HAP1, MECP2, HTT, IGF2,
SYT1, ABAT, FGA, PPP3CB, LLGL1, ADM, CCL8, LLGL2, PSAP, RAB40AL, TGFB3, YWHAZ, SLC17A9, VIP, TMSB4X, MYH10, RAB11FIP2, SYT13, FGG, RAB11FIP5, AQP1, ARL4D, GOLPH3, MAFA, TGFB1,
SLC6A1, KNG1, USE1, LTBP4, SNX19, PRSS12, LAMP2, TMED10, TNFAIP2, RAB11A, EXOC3, SYT3, DMTN, HABP4, NOD2, VAMP8, ZP4, PCSK5, F2RL1, RAB40C, FCER1A, STXBP5L, NRXN3, GPAM, HCK,
NOTCH2, CHP1, GIPC1, GATA3, GLS2, UNC13C, SYT17, STX2, BTN3A1, PTPRN, MRGPRX2, SLC5A7, STEAP2, SLC18A2, PIK3CG, STXBP2, PKDREJ, SYT8, XBP1, GHSR, LIN7C, BDNF, LAX1, TBX3, SYT2,
APOA1, BAIAP3, HRH3, IL6, NKD2, PLG, PDGFA, RAB37, SCG3, CBLN1, SERPING1, RIMS4, STX1A, PPT1, LIN7A, LILRB1, PF4, AGTR2, TRIM9, SYTL4, BTK, VWF, PPFIA1, MAOA, CPLX2,
RAB8B, RAB27A, SLC44A4, LYST, SYN2, NSF, NLRC4, RAB31, SLC6A13, NRXN2, DNAJC5, OTOF, EXOC7, RASEF, CLU, PCLO, EXOC1, EXOC3L2, ALDH5A1, RPH3AL, BRPF3, PAFAH1B1, VAMP7, TC2N, FN1,
SLC22A2, CD9, CCN2, SYCN, TTN, CCL19, LYN, LIN7B, VAMP4, ALB, HPS1, C2CD4A, SEC22C, JAGN1, WNT7A, EDN3, MC4R, MERTK, LCP2, TRIM27, FGF7, AIM2, PIK3C2A, PPY, RIMS2,
SYT6, RAB25, VGF, F8, GAD1, RALA, NOX5, GAS6, CCR1, LTBP2, SCAMP1, GPR119, ARFGAP3, NISCH, CKLF, THBS1, ACVR2B, MYO1F, PFN1, PLCD4, DVL1, LGI3, ABCA1, SERPINE1, ENG,
FOXP1, EQTN, TUBA4A, CBLN4, CALU, SYT9, FFAR4, CYB5R4, AGT, SLC17A7, MICAL3, RIMS1, SNAP29, CDK16, TRAF3IP2, S100A13, GLS, GLRA1, CPLX1, RAB12, STX11, VAMP1, PPFIA2, SCRN1, RAPGEF4,
CHAT, BRSK2, GLRB, TREM1, HGF, SDF4, SYN1, GHRL, SLC30A8, SERPINE2, MIA3, MYO5A, CD63, PDGFB, NLRP3, S100A12, NPFF, SERPINF2, PIK3CD, SNCG, RPH3A, MILR1, CDK5, SYTL1, SYT7,
RAB10, SYT4, OLFM2, SLC6A12, INHBA, FZD4, SMPD3, AXL, TNFSF13B, ACR, RBPJ, VEGFD, SLC6A11, KLRF2, PROS1, SEC22A, P2RX7, TLR2, ANXA3, CD36, CRHR1, LAT, CANX, MYO1G, RAB40B,
UNC13B, SYT16, TXLNA, STXBP3, POU2F2, BLOC1S6, RAB40A, DOC2B, ADORA3, PPFIA3, STEAP3, SPARC, SRGN, SCIN, TGFB2, HSPA8, SVBP, VCL, ALDOA, RASGRP1, RAB15

Set: secretion by cell
The controlled release of a substance by a cell. (Gene Ontology, GO_0032940)
Link: http://amigo.geneontology.org/amigo/term/GO:0032940
